Organism: Macaca mulatta
Source: Gene Ontology annotations
Aspect: cellular component
Evidence codes: IBA biological aspect of ancestor; IEA electronic annotation

Genes annotated directly (5):
- RUNX3: part of, IEA
- RUNX1: part of, IEA
- CBFB: part of, IBA; IEA
- A0A5F8AK74: part of, IBA
- RUNX2: part of, IEA

GO term: core-binding factor complex
A heterodimeric transcription factor complex that contains an alpha subunit (Runx1, Runx2 or Runx3 in human) that binds DNA and a non-DNA-binding beta subunit (CBFbeta), and binds to a consensus sequence 5'-YGYGGTY-3' found in several enhancers and promoters; the beta subunit enhances the DNA binding of the alpha subunit.
Identifier: GO:0016513
Synonyms: CBF complex
Parent terms: is a RNA polymerase II transcription regulator complex
